Organism: Mus musculus
Source: miEAA, miRTarBase mature

microRNAs (6):
mmu-miR-5112, mmu-miR-1981-5p, mmu-miR-3110-5p, mmu-miR-1971, mmu-miR-5125, mmu-miR-696

microRNA set: Rhbdl2
